Bardet-Biedl syndrome 16
Homo sapiens, Rat Genome Database disease ontology annotations

A Bardet-Biedl syndrome that has material basis in homozygous or compound heterozygous mutations in the SDCCAG8 gene on chromosome 1q43.

Identifier: DOID:0110138
Synonyms: BBS16
Parent terms: is a Bardet-Biedl syndrome
Evidence codes: IAGP association of genotype and phenotype; ISS sequence or structural similarity

Genes annotated directly (1):
- SDCCAG8 (SHH signaling and ciliogenesis regulator SDCCAG8): IAGP from ClinVar; IAGP from OMIM; IAGP from ClinVar PMID:16199547; 7 more
